gga-miR-7444-5p
Gallus gallus, miRDB v6.0

Method: targets predicted by MirTarget, scored from 50 to 100; a score above 80 is most likely real

Predicted targets, score 80 to 90 (107):
RPIA, C1orf198, KATNBL1, NUFIP2, MIPOL1, RAP2A, PIF1, ETFDH, TNFAIP8L3, KYAT3, FAM46C, ATRX, GNAO1, MYLIP, TBC1D14, CEMIP2, ZFPM2, ZFAND3, HDHD5L, EPDR1, ELL2, ITPR3, VAT1L, ZEB1, GNA12,
STK38, ZDHHC8, ACTB, USP15, IPO7, MAGT1, SLC37A3, NABP1, TROVE2, MLLT3, GRIA4, SUCLG2, VTA1, EIF3J, YTHDF1, SETD6, PEDS1, USP37, CDH8, MRPL17, PDCD10, KIAA1958, DPY19L1, DCP2, NAB1,
MFAP3L, PTP4A1, POLR2C, RPS27L, XKR6, GABBR2, LNP1, SHROOM3, ARFIP1, PODXL, SEC16A, PTPN12, DUSP16, UBA6, RAB3GAP2, TIAL1, CREB3L2, PTBP1, CDYL2, EDC3, SLC38A10, DIXDC1, GOLT1B, EGR1, ABRAXAS2,
PI4K2B, RALA, ELK4, MATCAP2, FAM199X, CARD19, PDE7B, INSYN2A, GLRX5, SPATA1, DDX19, ATXN1L, SNIP1, SCPEP1, STK24, CD81, EPHA3, TMEM237, ARHGEF9, ADAM23, MFSD14A, SLC16A1, SESN1, COG5, CAPN6,
RANBP3, ROCK1, KIAA1671, CD164, APOPT1, BAG1, TCF3

Predicted targets, score 90 to 100 (57):
SLC35B2, CDH11, UBL3, UBR3, GFRA1, JAG1, RAP1B, DYRK2, AKAP6, RAB39A, MYO9B, SDCBP, MBNL1, ACSL1, DPYSL3, CSGALNACT2, DRP2, GCG, BRWD3, CBLN2, TXLNA, KALRN, TEAD1, AGO3, IGSF11,
LANCL3, OSBPL5, SLC41A2, RNF216, RBMS3, LCP1, GCN1, ZNF362, EIF4G2, RRAS, ANXA7, CFL2, UBOX5, MTF2, ARHGEF3, WASF1, TXNDC5, SPG20, ROCK2, GALC, LMLN, SLC35A1, FBXL7, CADM2, AFF3,
TRABD, PRRG3, GPR22, MAPRE1, PPM1A, RWDD4, AGO1

Transcript models since retired from RefSeq, score 80 or more (74):
XM_015283863, XM_015290656, XM_015275255, XM_015290657, XM_015286035, XM_015290870, XM_015279446, XM_015290871, XM_015289364, XM_004938482, XM_004936634, XM_015297242, NM_001030913, XM_015300070, XM_015279441, XM_015292954, XM_015281665, XM_015281417, XM_015288709, XM_015281413, XM_015282582, XM_015300064, XM_015283951, XM_015296458, XM_015292542,
XM_015290375, XM_015290033, XM_015290649, XM_015300061, XM_015283795, XM_015280344, XM_015297246, XM_417330, XM_015291897, XM_015300068, XM_015300067, XM_424470, XM_015284279, XM_015286389, XM_015281788, XM_015283950, XM_015281305, XM_416948, XM_015289044, XM_015285391, XM_015279361, XM_015289639, XM_004938815, XM_015293823, XM_015277890,
XM_015286672, XM_015290647, XM_015284197, XM_015281416, XM_015291781, XM_004938814, XM_015279396, XM_015300062, XM_015290875, XM_015277887, XM_015280341, XM_015300069, XM_001234658, XM_015290873, XM_004936633, XM_015279350, XM_015297247, XM_015277891, XM_015300066, XM_015281412, XM_015279343, XM_420414, XM_015283860, XM_015290872
